# YWHAZ

Organism: Homo sapiens
Source: Harmonizome dataset Pathway Commons Protein-Protein Interactions
Set type: interacting protein
Association: protein-protein associations from low-throughput or high-throughput protein-protein interaction data
Measurement: association by data aggregation

tyrosine 3-monooxygenase/tryptophan 5-monooxygenase activation protein, zeta. This gene product belongs to the 14-3-3 family of proteins which mediate signal transduction by binding to phosphoserine-containing proteins. This highly conserved protein family is found in both plants and mammals, and this protein is 99% identical to the mouse, rat and sheep orthologs. The encoded protein interacts with IRS1 protein, suggesting a role in regulating insulin sensitivity. Several transcript variants that differ in the 5' UTR but that encode the same protein have been identified for this gene. [provided by RefSeq, Oct 2008] (NCBI Entrez Gene Database, 7534)

Genes (2441):
ARHGEF2, RUVBL1, RPS6KA3, H2AJ, AKAP8L, PGAM1, MYDGF, FUS, YBEY, PNMA2, BYSL, DECR1, PSTPIP2, CSNK1G1, NOS2, NQO2, KRT18, MACF1, GNB2, DDIT4, CKB, SLC2A1, GNB3, TRAP1, PSMD2,
GRIP1, CCT7, PDCD6, NFATC2, PPID, RAB10, TBL1XR1, PLAA, COPB1, TFG, RPL30, PHLDB2, CAND2, ACTBL2, ATAD3B, PRDX2, CEP250, KTN1, MCM5, UBD, PPM1B, EIF3G, DDX18, FIS1, CHLSN,
PABPN1, SSH1, EIF2AK2, SLC7A5, RASAL3, MED29, CAPZA1, MRPL38, CSN2, GALK1, AUP1, CRTC1, PLRG1, H2AC4, EBNA1BP2, DDX42, MED13L, CHAF1A, CCT2, PHC3, PARD3, PURA, EIF3F, BMP2K, TLN1,
EIF2S3, NPEPPS, WWC2, SRSF1, SMARCA4, COPS4, CAV1, MCM2, TUBA3C, MYH2, NDUFS2, ARR3, XRN2, SLC25A31, SEC22B, S100A7, GTF3C4, DHX15, FANCG, DYNLL1, TIMM10, FLOT2, GABBR1, CAMKK2, TP53BP1,
GLRX3, RPL32, MEF2C, LRRK2, CLASP1, DFFA, PCBD1, MED16, ANP32B, NUP93, TPM1, GOLGA2, SERPINB3, BASP1, GTF2B, MRPL15, SERPINB2, TNPO2, CAPNS1, H2BC18, EPHX1, ARF3, HGS, TBK1, ACTC1,
EIF4G1, PSMG2, ITGB1, VTN, G3BP2, LMAN2, MYL6, RPL12, SF3B3, AIMP2, IRAK1, WDR44, MPP2, TEFM, CCT4, DDOST, ANKRD17, HK2, NAPG, PIP, IGLC2, SND1, PHB1, MEMO1, WDR1,
XPO5, CD2AP, CEP170, PCK2, NHERF1, RASSF8, FKBP10, SRSF11, HBG2, UBE3A, TRIM45, STK38, TMX1, GABARAP, RPL24, CIP2A, RPL26, SAV1, PLOD2, PKP1, GCH1, PHC1, KIF1B, PUS1, FERMT2,
PSMA2, ACO2, DCP1A, NHS, PDLIM5, WWC1, POLR2E, YBX1, BZW1, FARSB, VPS35, H3-4, OPA1, ACTN4, DYNC1LI2, GPC6, TUBA1A, SSB, MRPS27, NUDT16L1, HNRNPK, CMBL, PRPF8, CTNND1, SNAPIN,
CSK, NACA, PSMA5, TBC1D2B, USP42, UCP3, TPI1, CTNNA1, APPL1, CHMP4B, BRIX1, NDUFS1, POTEKP, LMNA, PTPN11, TARS2, SERPINB13, IST1, CAND1, RPS14, ALG1, PLS3, HMGCS2, UBE2N, EDC4,
HMGN1, WNK2, HDHD5, AAK1, AANAT, RPL29, IGF1R, SNRPG, SLC25A1, ZFP36L2, RFC5, RPS16, TUBA1C, CRYAB, SIPA1, ACTN2, H2AC13, DHX29, GSK3A, ARF1, TM9SF2, PTPN1, RBBP6, IRS4, R3HDM1,
SYNE1, PPM1A, HNRNPH1, TUBB, BMI1, UNC80, EXOSC3, CSF2RB, SNRNP27, PALS1, SH3BP4, WDR5, CPSF1, BAG6, MIF, DDX5, SYNGR1, CDC73, OPTN, EIF3L, RPRD1A, ANXA7, TARDBP, MET, PTRH2,
WIPF1, RTCB, EIF4G3, RAF1, PEF1, PDZD11, DACT1, PRKCE, PALS2, ACTN1, H2AZ2, MYO1C, RCN1, PARP8, DDR1, PRKCZ, SH3GL1, SUPT5H, FAN1, M6PR, WIPF2, GTF3C3, PRPF3, H1-6, HSPD1,
SLAIN2, KRT9, UTRN, CPNE1, SLC25A4, SRI, STK25, HSPBP1, PPP1CB, TRIM28, VPS26A, KIF26A, HIVEP2, ESD, FER, ATP5PD, RFT1, SAR1B, FTO, FGFR2, GAB2, ASAP2, G3BP1, H4C6, SFN,
PAK1, COP1, SMARCB1, KIF5B, PPM1H, DLST, SCAP, SUCLA2, DNAJA4, RPL27A, H1-1, TOMM34, SUB1, RPLP0P6, GPC4, TBC1D22B, GID8, KRT85, ALDH2, PHC2, MYH10, KBTBD6, COXFA4, MSN, KIRREL1,
SF1, NDUFAF4, MAPKAPK2, RPL11, CDK19, GAPVD1, VDAC3, S100A8, ACOT8, HRNR, TPR, EIF2B3, RPA3, ECPAS, MSH6, GP1BA, ERH, DGKG, RPS29, SLC16A1, ZHX2, RPL38, TMC1, TNK2, IQGAP1,
CDC37, ATP5ME, SHKBP1, MSI2, ATP5F1D, TBC1D4, CENPF, KIAA0930, S100A6, DNMT1, GALE, SIN3A, H2BC12, NUDT1, DEFA3, NECAP2, USP28, PAK2, AP2M1, CBL, DNAH1, PPIF, SQOR, LDB1, CEP164,
RAP2C, ATL2, ELOC, RAPGEF2, IGKC, PA2G4, KRT78, CEPT1, GPAT4, EIF5AL1, SNRPD1, SRGAP1, KCNK9, NISCH, NLRX1, RPS11, LIMA1, RPL4, ATXN2L, ATIC, ATP5MF, RMDN1, NCLN, JUP, EFTUD2,
TBXA2R, FHOD1, PPP3CC, KRT13, PDE1A, KRT15, RPS21, PARD6B, RAB21, EXO1, ECH1, PPP5C, VIRMA, IDH2, STAMBPL1, HEXA, DISC1, MAPK8, GNB1, YWHAQ, ATP1B3, RAB4A, RPL19, ERLIN2, MSL2,
TUBB4B, SPTBN1, SUPT16H, KRT73, KIF23, NIF3L1, EIF4A1, PABPC1, RPL27, HAT1, RPL13, DYNC1I2, LLGL1, GSTK1, PSMD9, TOR1B, POFUT2, RPS25, DHX57, DOK1, H1-4, BCAS2, SRSF5, MRTO4, CDKN2A,
F7, PPP2R1A, AGRN, RPL18, COLGALT1, PGAM2, PRDX1, RNMT, MRPL43, HDAC3, DENND4C, GDI2, UNG, STX4, ACLY, AMOTL1, TRIM21, CRKL, NQO1, PSMD3, NAPA, SF3A3, CALU, MAPK1, MRPS28,
DEFA4, GSTP1, YTHDC2, UBE3C, NUDC, PRPF19, SMARCC1, EIF4H, COPA, PIN1, ACAA1, WDR77, DNAJC10, CAMK1D, IGHG2, RBL1, AMPD1, TAGLN2, ZC3HAV1L, PIK3C2A, TRAFD1, INPP5A, MTREX, IDI1, PRKAB2,
DMBT1, POLR2H, ITGB4, MYO18A, CYP51A1, SERPINB12, TP53BP2, TUT4, TNIK, HTATSF1, CTH, HDAC1, DGAT2L7P, YWHAE, CBLB, CALM1, PANK2, GSN, MYH3, RPL6, CSNK1D, HIP1R, FSCN1, SIMC1, PSMD12,
RBM12, RAD50, MYL12B, CDCP1, MED14, GOT1, HSF1, ACADVL, RRS1, PFN1, ATP1A1, CUL3, RANBP6, ALDH9A1, AZGP1, PTPN23, BAG4, STXBP1, RABEP1, MYL4, CYC1, GANAB, PCGF2, GRWD1, SEC31A,
ZMPSTE24, KRT3, LCP2, DLD, RAB11FIP5, SIK2, UBE2V1, EIF4G2, RNF2, MPP1, CSNK1E, PPIB, MON2, SMC1A, MARK3, TNS2, NCBP1, ERP29, PKLR, H2BC12L, ISOC1, NAXE, DBN1, RPS19, GART,
YAE1, DGKZ, ACTL6A, ITSN2, AHCY, TXN, MCM4, RRAD, YTHDF2, RPS6KA1, PDHA1, FHL2, UQCRC2, SNRNP70, KRT8, MED20, PRKAB1, KRTCAP2, HIP1, RTN4, SF3B2, KRT19, ATP2B4, PSMC2, SMC3,
KIF1C, RPL10L, IRS2, SLC3A2, ZFP36L1, DHRS7, MAP1B, MACROD1, MAPK14, HNRNPA3, MPHOSPH9, ATP5F1C, PIKFYVE, RCC2, CALML5, CHD4, HMGA1, H2AC21, MAP3K5, PSPC1, ACTG1, CGN, DSP, TIMM44, DCD,
TRIM29, NONO, SSH2, ITPRID2, PFKFB2, REEP4, TAB2, MKI67, RPS15, PPP1R14A, ALDH3A2, POLR2C, ARHGEF1, RAE1, AAMP, DHRS2, NUP214, FAM91A1, DNAJC13, ALYREF, CSE1L, STAT3, RALY, PRTN3, SLC25A12,
CCNC, PDXK, GRB2, HIBCH, CNN3, CLSPN, HSPB1, TRIP13, PDE3A, CRTC3, PPP2R2B, TGM2, ACSL1, HLA-B, PFN2, RAB8A, RDH13, YBX3, INPPL1, KRT10, NAA38, DMTN, NRAS, ANKRD18A, KYAT3,
MAGED1, RTRAF, WIPF3, CLNS1A, ACOT13, EPHA2, ARPC3, HACD3, DNM2, PDIA4, PLEKHA5, CDC25C, PLEC, TUBB2A, CCDC158, DNM3, ANXA4, H1-5, EIF6, BCLAF1, SSR4, CCNT1, IPO8, ODR4, ERP44,
MLLT11, SLC27A2, AKR1C1, C8orf33, RFC4, RPL13A, KRT82, MADD, SRRT, U2AF1, ARFGEF2, SH2D5, CPM, PIAS1, USP7, MYBBP1A, ABAT, TF, PFAS, MYCBP, NOP58, ETFA, TRIM25, APMAP, H1-0,
PPM1G, SAMD4A, SEC23A, HSPA1B, GMPS, MRPL19, H2BC26, S100A11, SPAG5, SH3RF3, PSMG1, ADRA2A, SCO2, DDB1, GAK, XRCC6, IKBKE, TAB1, SACK1H, LUZP1, ACADM, ARPC4, LYPLAL1, PIK3CB, MAP2K2,
RPL35, PPFIA1, PEBP1, UBE2L3, PCMT1, KRT1, MARS1, SDF4, ATG16L1, RANGAP1, RAB3GAP2, USP15, SPTLC2, MAP3K3, NOLC1, TMED9, RMDN3, HBE1, TTI1, MAP3K4, CIAO1, CCT5, FAF2, ARRB2, LUC7L2,
HNRNPF, ZW10, IDS, WDR36, CPSF6, SEC61A1, MAGED2, KRT7, TIMM23, TYMS, CKAP5, NUDT21, RAB33B, CLPX, MCCC2, TIMM9, NOMO1, PPP2CB, STIP1, PYCR2, PIK3AP1, SUPT6H, ABHD12, NME2P1, GOPC,
PARP1, EPN1, TCP1, DDX1, APOB, CAPN1, CALD1, PRMT1, RPLP2, HEATR1, CDK16, PCBP3, RPL23A, SRSF2, KCNK15, RBMXL2, ITGA5, PPP2R2A, NASP, AMPD2, TBC1D22A, GFM1, KRT76, MOGS, LCP1,
CEP126, VSIG8, FBXO6, AKR7A2, CDK5, WBP2, PRKAA1, GNPAT, VDAC2, PCBP2, UTP18, PSMA4, TRA2B, HNRNPUL1, PSMD1, NSDHL, BAIAP2, DOCK5, BROX, DENND4A, APP, CHCHD3, EIF3B, NF1, PSME3,
TPM4, ILF2, RPS17, ATP2A2, LGALS1, EEF1A1, H2AC7, CUL7, FOXO1, LPCAT1, LARS1, KIAA1671, STUB1, GLUD2, ACAT1, SDHB, DRG1, EMG1, TIMM50, CSRP1, CSTA, C3, ESYT1, IDH1, MAPK11,
RSL1D1, PAIP2, HP1BP3, PCGF6, ATP6V1B2, MLH1, RPL36, SMC5, MYH9, KLC3, NUP205, POLR1G, PRDX3, CSNK2B, COA6, NKRF, MED24, PPP3R1, HBA2, H2AC6, HRAS, ELAVL1, RPL34, GDPD1, MTMR12,
LATS1, YWHAH, PDHB, BUB3, MAST3, TUBA1B, IL9R, AKAP13, PHGDH, DNAJA1, MAST2, NARS1, ADAMTSL4, CHP1, TIMELESS, LYPLA2, HDAC5, EPHB4, KRT80, GAR1, MAPK7, LDHB, H2BC5, CS, RBMX,
RAD23B, SMAP2, SFXN1, STAMBP, KAT8, PPFIBP1, KRT6B, SEC24C, ENY2, CCT8, STK11, STAU1, YES1, GNAI3, CBX4, H2BC14, TBC1D15, COPG1, MATR3, RAD9A, FN1, CDC5L, TUBB6, RPL15, AGPS,
VPS28, ERCC6, DHX16, APOBEC3B, SLC1A5, SSBP1, IGKV1-5, RPF2, PSMB3, MARK2, BCAR3, EIF5A2, H2BC3, ADAM23, PEX19, FAM120A, RPS12, EMD, PPL, CIAO2B, ASAP1, FUBP1, PGAM5, PRDX4, FLOT1,
CBX3, NCKAP1, TRA2A, NCK1, NAA15, KRT14, NFATC4, NME1, DNAJB12, TRAF1, EPB41L2, ARAP1, ATP5IF1, CALR, IPO4, PGAM4, KRT2, EDC3, CKMT1A, MRPS23, RGS3, EIF3H, SRM, EFNB1, ATRIP,
PDC, HAX1, TSPAN10, RHOC, ACIN1, MBNL1, NOM1, LTF, RAD1, IGHG1, RAB11A, HEBP1, DEK, KARS1, AP3D1, SNRNP40, SART3, CCDC6, PANK1, LDHA, NF2, ABLIM1, CBLL1, ZNF638, NIPSNAP2,
LSM3, PRKRA, RPL3, RAB1B, HNRNPA2B1, RAB5C, PRKCD, SRSF10, SMC4, PLOD3, STK33, IKBKG, YWHAG, DDX20, ZNF384, SEC24B, P3H1, SUMF2, SSH3, LGALS7B, POFUT1, TIPIN, MED27, ABCF1, FANCI,
UQCRC1, LMBR1, SMCHD1, NHP2, RAD17, VAMP8, EIF3I, CAT, SCYL2, H2AC12, TPD52, RPS27, PTGES2, ZNF546, YWHAB, SEC61B, LSM12, ACACB, PIK3R1, CORO1C, GLS, MRPL13, IRAG2, CMPK1, DDX47,
ACTG2, CLIC1, RPA2, KPNA1, VAMP3, SAMHD1, ADSS1, SURF4, SV2A, P4HA2, SIPA1L3, MAP4, REEP6, LAMP1, KRT16, HECTD1, MRE11, DSG1, RDX, ITGB2, HSPA8, RFC1, MED4, BRCA1, SHC2,
LMNB1, RAD23A, MED25, EZR, S100A2, ESYT2, RTKN, APLP1, NEDD4, DAD1, TMEM33, NAP1L1, UCP2, PDPK1, NDUFA5, HDDC2, RPN1, CARM1, GTF3C5, ITGA2, KHDRBS1, ALB, ELANE, PSMA6, UCHL5,
GAREM2, NUP188, OTUB1, PIGK, ARHGAP1, PTPRO, PHB2, KLF11, IMPDH2, TTLL12, PRKCA, RPL8, DPF2, NTPCR, SHROOM3, HNRNPUL2, RPS3, SYNJ2BP, RPL35A, GSK3B, PRKAG2, CGNL1, RBBP7, RPL28, SF3A1,
THOC6, HNRNPAB, STAT2, RPL17, SF3B1, CPS1, HNRNPU, SNX27, AP2B1, CIRBP, PICALM, DHX9, MTPN, CAD, KRT6A, RPL10, BAD, HK1, PTGES3, MDH2, BRAF, IGF2BP2, AGAP3, IARS1, MST1R,
ARHGAP12, VPS45, SNRNP200, COPS5, TACSTD2, TGIF2LY, ARF5, RPSA, PTMA, RIN1, QKI, RNF41, SIK1, SEC13, PRIM2, TMEM161A, U2AF2, KRT5, TIA1, KIF2C, STK3, ATP5PO, RPA1, KHDRBS2, HADHA,
STRBP, ALDH18A1, UPF1, P4HA1, MEX3B, CLTC, SACM1L, KCTD20, EIF3C, ILF3, TMED2, CDK17, HNRNPDL, APC, PAICS, MPO, CHMP2A, NDE1, PLCB3, BIN1, RUVBL2, DNAJC11, RPLP1, PTK2B, HNRNPM,
KCTD17, SYNJ1, ALDOA, RPL7, FKBP4, ACTA1, RBM28, MELK, STT3B, NCOA7, CNOT1, ERO1A, RAD52, TBC1D5, XPOT, PPP2R2D, GCN1, HEBP2, VPS33B, OAT, OSBPL3, R3HDM2, RNH1, FNIP1, MAPT,
TOP1, PATJ, PARD6G, KRT31, DUT, RAB15, BLTP3B, NDUFA13, WDHD1, UBA1, MAPK13, HADHB, STMN1, CDSN, RANBP2, TSC1, PGLYRP1, PRKAA2, ROCK1, B3GNT1, RICTOR, EIF5A, SH3PXD2A, PGRMC2, RRBP1,
NDUFV2, LIMK1, EIF3A, SGPL1, STAT5B, SLIRP, SAG, DNM1L, ATP1A2, KIAA0232, CSTB, RPS4X, TGM1, PTBP1, CACYBP, TXNDC5, CYFIP2, MED23, EIF5, ELMO2, TMED10, ARG1, SRPRB, GTPBP4, PRKCI,
RPS2, ANK2, HSPA7, MRPL12, PPP1R12A, TMEM109, WASL, QARS, ADORA3, RPN2, PACS2, VASP, C18orf32, SLC25A3, MAP4K5, TK1, CDK18, HDAC7, HSPA6, HBG1, ACTB, PKM, H2AC19, NDUFAF3, UBAP2L,
SMARCA5, DOCK11, ACSM3, TANK, PML, PRKAR2A, NEDD4L, TOP2A, NSUN2, SEPTIN9, S100A10, MLF1, SDC3, GYG1, SCRIB, MAP3K2, H2AC25, NIPSNAP1, SNRPN, APRT, SAP18, SCFD1, CYB5R3, ARAF, VAV3,
RPS6, MYCBP2, CNN2, LRFN4, NUMA1, DST, KSR1, STAT1, CKAP4, NAPSA, PRMT5, FDFT1, ANKHD1, MARCKS, CBR1, POLR1C, SLC30A7, RAP2B, HBZ, EPRS1, HSPE1, ALDOC, CSNK1G3, PPP6C, PPP1CC,
DDX3Y, AMOT, PSMB2, CHCHD6, PKN2, DDX27, PABPC4, COX4I1, GM2A, H1-3, HSPH1, SLC25A6, PNKD, HSPA4L, TBC1D1, SRP9, TH, CTSG, TARS1, FKBP8, SARS1, GAPDH, FLNC, CLTB, ATF2,
H3-3A, SLC25A11, PACS1, PFKL, MGMT, MAGEB2, SERPINB4, PPA1, SRSF7, CACNA1S, ATP5MG, RPL5, MED12, SEC24A, MAP3K11, RAN, HSPA9, HNF1A, SKIC8, TOR1A, PXN, ADAM22, TUBG1, ATAD3A, MED13,
PIM1, PRKCB, RPS6KA4, TFAM, KANK1, ING1, AKT1, RPS7, KCNH2, EGFR, GLUD1, AMOTL2, SNRPB, G6PD, DOCK7, SRSF4, CD44, KHSRP, HDAC9, SAMD4B, UCHL1, SNRPA, NCK2, VCL, SYK,
SORBS1, CAMKK1, NDUFA2, EIF5B, ARHGEF16, LAMB2, SNX18, CLIC4, EFNB3, ATG7, CBS, PIK3R2, AIFM1, KPNB1, PRPF38B, MAP2K1, SOD2, FLNB, DIAPH1, S100A4, HSPG2, ASAH1, PRRC2C, RSU1, PAFAH1B2,
SIK3, RRP1, SMARCC2, PSMC6, HSP90AA2P, SEPTIN7, CYP2C8, BCAR1, SYN2, NUP50, PDCD5, GUCY2F, SOS1, RPS6KA6, UBB, RAP1A, RAP1B, OSBPL8, TKT, HMGB2, OXSR1, PDIA3, UBASH3B, DDX21, TUT1,
TIAM1, NFATC1, ABCE1, PRPF39, GPRC5A, CORO1B, RPS24, GABARAPL2, NRF1, MED15, UBE2NL, DSC2, GIT1, WNK4, ASS1, TDRD12, NUP210, TTBK2, CUL9, NOXA1, KPNA2, DAZAP1, SLC25A10, MLF2, LYZ,
ARL8B, TAF15, LSM2, ACTR2, MYL12A, AIMP1, ENO1, COX17, SRSF3, DTD1, EEF1G, FANCD2, MOV10, TFCP2, CAVIN1, CBR3, AGER, CUL2, CPA1, TNPO1, RIPOR2, RPS13, SERPINH1, BAX, ZC3H4,
TNS1, NUP155, CLIC2, NUFIP1, WRNIP1, TUFM, PNKP, SRRM2, IGF2BP1, TERT, AGO2, VARS1, QPCT, CSTF1, NADK, PSMC4, APEX1, BSPRY, YAP1, HNRNPH2, PES1, HNRNPA1, TSC2, AHSA1, RPL22,
CNGA3, EXOSC2, HUNK, DHX36, CLPP, SLC25A18, AGL, SLC9A1, ARHGAP20, PTPN3, EEF1B2, OLA1, SLC25A5, PLEKHA7, CDK1, RPTN, GABARAPL1, AHNAK, KRT71, EIF4A3, KRT75, TM9SF4, RPL18A, SNRPD3, BAG2,
FKBP1A, RAB2B, CPSF7, NDUFS7, NOC3L, KRT17, PRDX6, TUBB4A, RND3, RNF17, RBM4B, BCAP31, GRPEL1, RAP1GAP2, RDH11, CALCOCO2, HM13, COASY, TOMM22, VTA1, TUBB1, PDCD10, SRSF9, IRGQ, SIRPA,
BRD4, PARD6A, MTHFD1, LONP1, PCM1, MCM3, RAB7A, POF1B, GP1BB, POLR2B, SMG7, ARF6, NDUFS3, RAPGEF6, GNL3, MDM2, PKP2, HNRNPD, ATP5F1B, GEMIN4, HSD17B12, PRKCSH, BAG3, PRKD1, NSF,
MPRIP, MVP, AP2A2, CSNK2A1, CAMK2G, TNK1, THOC2, FLG2, ZRANB2, EPB41L1, CCAR1, PSMB1, DNAJA2, RABGAP1, PMVK, RALGPS2, PDCD6IP, SLK, PPT1, EEF1A1P5, TRIM32, TECR, SFPQ, PHF5A, NOP10,
PNN, DKC1, EEF1D, AP2S1, RAB11B, PYCR3, PSMD13, BCKDHA, YARS1, RAC2, RANBP9, RAB39A, FASTKD4, SNRPD2, CHD7, SAFB2, REEP1, PI4KB, RPL26L1, PMS1, CCN1, PPP2R5C, TSPYL4, EIF2S2, MYH7,
MYLK2, GFAP, DNAJC7, ASNS, PRPF4, PSMD6, EXOSC10, SACK1B, USP39, ADAR, RPS5, MPDZ, CNDP2, HSD17B10, CTNNAL1, LRBA, RBM10, WEE1, TP53, POLR1E, ARL2, ANXA2, NUP153, PCID2, TTC9C,
NOP56, SET, PPP2R1B, CERS1, NCKIPSD, RAI14, ERLIN1, REM1, ETF1, KLB, PGRMC1, TSR1, ULK3, NUCLEOLIN, RBM3, PRPS2, CELF2, TBKBP1, KRT24, PPP1CA, PPP3CB, EXOSC4, ATP5PB, MARK4, HLA-C,
DOK7, SAR1A, PTPN18, ATP5MK, PRH2, LMO7, GPRASP2, PRKAG1, ZNG1F, CANX, TPM3, ECT2, NUP88, ARCN1, TPH1, SNRPE, GLA, DHX30, NCOR2, EPDR1, SDHA, ARRB1, VCAM1, HSPA4, ARL8A,
PHKB, FAM186B, S100A16, PCBP1, HPRT1, INPP5F, SORBS2, FAM13B, CAPZB, RASAL2, FEN1, GIGYF1, EIF4E, USP54, COMT, SYNPO2, RAP1GAP, PIK3C2B, EWSR1, ACTA2, CAP1, AZI2, GIGYF2, RAVER1, WDR62,
KLC1, MTA2, XPO1, RPL37A, ZNF839, TLK2, TNRC6B, CDK4, GMPPA, DDX24, H2AC14, SEC23B, NHERF2, KYNU, C1QBP, CCDC85C, HNRNPH3, SUMO2, RPL10A, HNRNPC, H2BC11, VAPA, SPINDOC, NR4A1, ANKS1A,
NDUFA8, FLCN, DAB2, EPPK1, UBE2C, AK2, TPD52L1, RAB14, PTK2, PAFAH1B3, TTC1, GP5, PMS2, NFKB1, COPE, RBM14, MYOF, RING1, NAV1, HSP90AA1, DAP3, IGLC1, CCDC124, S100A9, CRTC2,
H2BC21, SPTAN1, MAD2L1, ACSL3, PSMB4, MAP4K3, ALDH1B1, COL8A1, KPNA3, RBM34, TMPO, DAGLB, ARF4, CDIPT, AKT1S1, POLR1A, FLII, MYH13, CBY1, MTDH, DDX17, EPS15, CCT6A, TCERG1, RPS26,
KLC4, PTPN14, SH3BP5L, EXOSC1, NEDD8, ATP2A3, SQSTM1, RPL21, PI4KA, TXNDC12, TOPBP1, PLOD1, NEK9, TUBB3, CPT2, CLPTM1, RBBP4, BANK1, DEFA1, RPS3A, HJURP, CYB5B, CLCC1, NUAK1, ELOA,
ECHS1, TENM3, NCOR1, MED17, MAPRE1, CLU, PNP, ATXN10, DNAJA3, STK10, PIK3R3, SRP68, ANKFY1, CTSB, KRT33B, VCP, NEFH, SSR3, LIN7A, SKP1, MBP, SDCBP, KPNA4, TMEM205, STT3A,
TOMM70, FLNA, DIMT1, RPL14, SRGAP2, SAFB, SRP72, EEF1A2, RAB6A, RPS18, PELP1, CTSH, PRKDC, GRK5, H2BC9, ABHD10, RPLP0, RARS1, MAPK3, UBA5, NDUFA9, PAK4, RPS9, STOM, FGD6,
RAB2A, PRPF6, ANXA5, BCL2L2-PABPN1, TSR2, KRT35, USP9X, TBCD, POLR2A, MTOR, TGM3, PRKACA, PSMA1, REPS2, DNM1, ACAD9, GLB1, TTC28, CDK11B, HUWE1, BCR, PGM2, CLIC5, TSG101, PNMA1,
LYAR, LRRC59, HDAC6, H2AX, RCC1, ACACA, PTOV1, MLEC, PPP1R3D, ARL6IP1, KIDINS220, LMAN1, VDAC1, PSMB5, RBM25, RPS10, EXOSC9, ZFP36, EEF2, RBX1, TMEM160, GAREM1, TANC2, PRPH, CPAP,
DOCK4, FOXO3, DYNC1LI1, GAB1, IRS1, SAMSN1, SNX24, SHMT2, GNB4, DDX39B, RAB5B, CEP170B, UBL5, FOXO4, ATG3, PTPN12, HNRNPL, INPP4B, HSDL2, SRP14, SLC2A4, FUBP3, RAB35, DSG4, RAC1,
CDC42, PYGB, ATXN1, DCPH1, MOB1A, DDX6, LGALS3BP, GARS1, H1-2, H2AC1, SSX2IP, KRT4, PRDX5, NUP62, MITF, SPTLC1, NSMAF, MTX1, AARS1, GRSF1, PDLIM7, PYCR1, TNFAIP3, DENND1A, NAT10,
PCYOX1, LRPPRC, GARRE1, VAT1, RPS8, CDC25A, LSR, GTF2I, RCN2, ACTR3, CCDC47, ARHGAP21, RASSF2, WWOX, AURKB, SMG5, MINK1, NELFA, HECTD4, ITGAV, DHRS7B, DNAAF4, FAM27E3, BARD1, PSMD4,
RCBTB1, MMS19, MCM7, FAU, EIF3E, RIF1, SYNPO, GNB1L, ENO2, YME1L1, HDAC4, PFKP, RAB1A, MDC1, EIF3D, EIF3K, CAMK2D, MED8, CNBP, RPL7A, CDC25B, SOS2, DES, STAM, XRCC5,
HYOU1, UGDH, FRS2, LETM1, RPS23, CLPB, ADRA2C, APOE, EIF4B, PUM1, PPP2R5D, CUL1, LGMN, KLC2, TFRC, ZCCHC8, MAIP1, AHSG, ACP1, IGF2BP3, WDR11, EIF2S1, DGKE, EEA1, PDIA6,
SCCPDH, MEPCE, KLHDC2, WTAP, DNAJB1, VAC14, IPO5, SF3B4, TRIP11, HMGB1, MYH1, SNRPC, AK5, GOLGA7, CDK2, RO60, STRAP, CCT3, NME2, ILK, RPS6KA5, H3C2, RFC3, KCNK3, ANXA3,
TEX10, TGFBR1, RACK1, CDK3, H2BC15, IGHM, PSMD11, RPS15A, SERBP1, SH3RF1, HSP90AB1, SHROOM2, SHC1, APBB1, RPS28, PDAP1, GEMIN5, RNPS1, CLTCL1, MYH14, ZNF510, WWTR1, TIAL1, COX6C, CYFIP1,
UCK2, CYP4Z2P, CHTOP, PTPRJ, LANCL1, RBM39, EPB41L3, PFDN2, IGHA1, CTSD, AURKA, AFDN, CTPS1, GINS4, LETM2, FBL, SNX3, TEC, NELFB, AJUBA, DLAT, CTNNB1, GYS1, WDFY3, LRP4,
AFG3L2, NOP2, UBR4, PPIH, HNRNPR, APOBEC3C, MYL3, STXBP3, FBXW8, PSMA7, IGLC6, SNAP23, PPP2CA, NOMO3, EPS15L1, COPB2, RAB11FIP2, H2BC7, FKBP5, MDM4, MRPS34, RANBP1, CHEK1, LARP4B, CTSA,
CYCS, TUBA4A, ZYX, GPI, HSP90B1, VIM, DARS1, PSMC1, H1-10, TTYH2, SMC2, GDI1, UBE2M, KRT6C, ASPH, BTF3, USP8, ACOX1, ERBB2, PFKFB3, CDKN1B, STON2, TYSND1, IGF2R, H2AC20,
HUS1, PKN1, FBXO22, PSMC5, ANP32A, ANXA1, U2SURP, MED26, PRLR, PUF60, SRSF6, CDC42EP1, HSPA5, ACTN3, WDR6, CIC, ATP5F1A, CSNK2A2, WNK1, ARFGEF1, PRXL2A, CSNK1A1, PPIL1, SIPA1L2, NXF1,
CLTA, MARK1, UBC, SRPK1, RADIL, CCDC8, LYPLA1, PIK3CA, MAP2K5, SSR1, ST13, MED9, VIPAS39, RPL23, EPB41, SAXO6, ZNFX1, SSRP1, KEAP1, BSG, HSPA1L, LIN7C, RAB11FIP1, HNRNPA0, IPO7,
TOR1AIP1, SNU13, PTCH2, SLC25A13, SCAMP3, SMG1, ATG4B, FH, BZW2, FAR1, MACROH2A1, LYST, H2BC17, PSMC3, UBA52, NPM1, DYNC1H1, KRAS, WDR45B, SNRPB2, ERRFI1, NAP1L4, THRAP3, ZC3H13, DSC1,
RBM4, DPM1, FERMT3, PPIA, SPR, DDX3X, MYH11, BLVRB, POLDIP2, UNC45A, CAPRIN1, LARP1, ZFYVE19, SYNCRIP, SNRPF, FAM53C, CYLD, TBL1X, DCAF7, CLASP2, SOX2, LRRC15, SCAMP2, P4HB, FTSJ3,
PTPN13, H2BC13, KANK2, COX5A, KRT77, FASN, NCBP2, LRP1B, ATR, PYGL, CFL1, LASP1, ACSL4, ZNF326, TCOF1, TSLIG3A, MRPS6, CTTN, PCNA, NIP7, IMMT, STK4, ATP5PF, AP2A1, BOLA2,
NEFL, ATL3, TTN, ITGA4, HSD17B4, RPL31, STOML2, SEPTIN2, PLCG1, EIF4E2, CSNK1G2, UFL1, ADRA2B, MDN1, SLC8A2, FAM162A, SRSF8, GSTO1, RPL7L1, AGO1, DHCR7, ATP6V1G2, STBD1, ABCD3, TJP2,
NBPF8, SLC37A4, SH3PXD2B, PGK1, MCM6, NBR1, PWP1, TSFM, ELOB, RFC2, ABL1, SNRPA1, TNPO3, GBF1, RPS20, GOLGB1

Link: http://www.ncbi.nlm.nih.gov/gene/7534
